Johanson-Blizzard syndrome
Homo sapiens, GenCC gene-disease validity submissions

Identifier: MONDO:0009479

Genes (1):
- UBR1 (ubiquitin protein ligase E3 component n-recognin 1): strong (autosomal recessive, Labcorp Genetics (formerly Invitae)) PMID:24599544; supportive (autosomal recessive, Orphanet) PMID:16311597 PMID:21931868; definitive (autosomal recessive, G2P) PMID:16311597 PMID:18553553; strong (autosomal recessive, PanelApp Australia) PMID:24599544; 1 more
